Organism: Homo sapiens
Source: miEAA, miRWalk Organs mature

microRNAs (2):
hsa-miR-1-3p, hsa-miR-29a-3p

microRNA set: Endocrine System
